Phenotype: abnormal behavior
Species: Rattus norvegicus
Database: Rat Genome Database, Mammalian Phenotype annotations
Description: any anomaly in the actions, reactions, or performance of an organism in response to external or internal stimuli compared to controls
Identifier: MP:0004924
Synonyms: abnormal behaviour
Parent terms: is a behavior/neurological phenotype
Child terms with annotated genes: abnormal grooming behavior (6); abnormal vocalization (4); seizures (17); abnormal motor capabilities/coordination/movement (55); abnormal sensory capabilities/reflexes/nociception (22); abnormal consumption behavior (31); abnormal social/conspecific interaction behavior (10); abnormal emotion/affect behavior (30); fatigue (2); abnormal behavioral response to xenobiotic (25); abnormal behavioral response to light (1); abnormal cognition (35); abnormal nocifensive behavior (2); abnormal rhythmic behavior (5)

Genes whose perturbation gives this phenotype (1):
- Drd2 (dopamine receptor D2): PMID:11814400

Further genes annotated to more specific terms (120):
Adcy3, Adgrl3, Ahr, Aldh1a1, Aldh2, Ano3, Aph1b, Ar, Arc, Arrb2, Arsb, Atm, Atp2b3, Atrn, Bace1, Bdnf, Bmal1, Bscl2, C3, Cacna1a, Cacna1c, Cacna1e, Cacna1f, Camk2d, Cckar,
Ccr3, Cdh13, Chrna5, Chrna7, Cntnap2, Comt, Cplx1, Crebbp, Crhr1, Crhr2, Ctns, Cyp2d4, Dmd, Dpp4, Drd1, Eml1, F2r, Faah, Fcgr1a, Fgf2, Fmr1, Gabra6, Gad1, Galt, Ghrhr,
Ghsr, Gla, Glp1r, Gnal, Gpr162, Gria2, Grin2a, Grin2b, Grk6, Grm2, Hcn1, Htr1b, Htt, Insr, Kcna1, Kcnn2, Kcnq1, Kdr, Kit, Krtcap3, Lamp2, Lepr, Lgi1, Lig1, Mc4r,
Mecp2, Mir500, Mkx, Myo5a, Myo7a, Ngly1, Nkx3-1, Nlgn3, Nmb, Npy, Npy2r, Nr3c1, Nr4a1, Nrg1, Nrxn1, Oprl1, Otos, Park7, Pax6, Pink1, Plcb1, Plp1, Pmch, Pnoc, Prkar1b,
Prkcz, Prlhr, Rbm20, Reln, Rin1, Rnaset2, Scn1a, Scn9a, Shank2, Slc6a4, Slc9a6, Sod3, Sv2a, Tph2, Trpa1, Trpc4, Tubb4a, Twf1, Ube3a, Wwox
